Organism: Drosophila melanogaster
Source: FlyBase gene groups

Axonemal dynein intermediate chains (DYNA-IC) (7):
CG1571, CG10859, mmm, CG9313, Dic61B, CG13930, Dnai2

Sperm-specific dynein intermediate chains (SDIC) (7):
Sdic1, Sdic2, Sdic3, Sdic4, SdicA, SdicB, SdicC

Cytoplasmic dynein intermediate chains (DYNC-IC) (1):
sw

Gene group: Dynein intermediate chains (DYN-IC)
Identifier: FBgg0000384
Parent terms: subgroup of Dynein subunits (DYN)
Child terms with annotated genes: Axonemal dynein intermediate chains (DYNA-IC) (7); Sperm-specific dynein intermediate chains (SDIC) (7); Cytoplasmic dynein intermediate chains (DYNC-IC) (1)
